purine nucleotide salvage
Escherichia coli K-12, Gene Ontology annotations

Any process which produces a purine nucleotide from derivatives of it, without de novo synthesis.

Identifier: GO:0032261
Parent terms: is a purine nucleotide biosynthetic process; is a purine-containing compound salvage; is a nucleotide salvage
Child terms with annotated genes: NAD+ biosynthetic process via the salvage pathway (4); purine ribonucleotide salvage (7)
Aspect: biological process
Evidence codes: IGI genetic interaction

Genes annotated directly (1):
- add (adenosine deaminase): acts upstream of or within, IGI with guaA PMID:1998686

Further genes annotated to more specific terms (11):
apt, xapA, nadE, pncB, guaC, hpt, gpt, gsk, nadD, amn, adk
